Organism: Homo sapiens
Source: Enrichr library Virus-Host PPI P-HIPSTer 2020
Set type: human proteins that interact, or are predicted to interact, with a virus or viral protein
Resource: http://phipster.org/

Genes (25):
ATAD3C, ATM, BRCA1, CFTR, GRB2, PAICS, PKM, PSMC1, SFN, SRC, STAT1, STAT3, TAP2, TERF1, TERF2, TK1, UBC, UBD, VCP, YWHAB, YWHAE, YWHAG, YWHAH, YWHAQ, YWHAZ

Gene list: Human rhinovirus A46 2C (P2-C)
